# 20436685-ST6-1

Organism: Homo sapiens
Source: Harmonizome dataset GeneSigDB Published Gene Signatures
Set type: PubMedID
Association: gene-PubMedID associations by PubMedID of publication reporting gene signature
Measurement: association by data aggregation

Genes (86):
UPK3BL1, LY6E, IFITM1, LGALS3, MFN2, HMCES, NSD1, BPGM, NLRP2, ALDH3B2, NUCB1, TMOD1, CADM4, ADAR, CSPG4, NFIB, HABP4, KRT8, LRRFIP1, DIPK1A, DNAJB1, SIM1, CLDND1, ATP10B, KLRC4,
PGGT1B, APOOL, MUC7, AKR1C2, MMP15, STX1A, IFIT5, LRRN3, KRT19, MAGEA2, IKBKG, SEC62, MXRA5, OTUB2, NAB1, CREB5, IL13RA1, NCR1, GLUL, MR1, MZF1, VSX1, TCOF1, BNIP3, TBC1D30,
IFITM3, HTATIP2, GPAA1, TSC22D2, SEMA3B, STIMATE, MFAP3L, RASSF9, SHFL, BLVRA, ZNF394, DCSTAMP, MIR1226, GUK1, SHC1, LGALS3BP, PAX9, PTGER3, EDA, TBC1D9B, AP5Z1, SQOR, GCNT1, KRT5, SLC6A2,
CDC42, IFNA6, LMNA, KPTN, UBB, HMOX2, ANXA2, TRAPPC9, CKMT1A, MC2R, ALDH1A3

Study: PMID:20436685
Link: http://genesigdb.org/genesigdb/signaturedetail.jsp?signatureId=20436685-ST6-1
